Organism: Rattus norvegicus
Source: Gene Ontology annotations
Aspect: biological process
Evidence codes: IDA direct assay; IEA electronic annotation; IMP mutant phenotype; ISO sequence orthology; ISS sequence or structural similarity

Genes annotated directly (2):
- Cygb (cytoglobin): involved in, IMP PMID:28393874; ISS; IEA; ISO
- Por (cytochrome p450 oxidoreductase): involved in, IDA PMID:19152507; IMP PMID:19152507

GO term: nitric oxide catabolic process
The chemical reactions and pathways resulting in the breakdown of nitric oxide, nitrogen monoxide (NO), a colorless gas only slightly soluble in water.
Identifier: GO:0046210
Synonyms: nitric oxide breakdown; nitric oxide catabolism; nitric oxide degradation
Parent terms: is a catabolic process; is a nitric oxide metabolic process
